Organism: Saccharomyces cerevisiae S288C
Source: Gene Ontology annotations
Aspect: biological process
Evidence codes: IBA biological aspect of ancestor; IMP mutant phenotype

Genes annotated directly (4):
- BIM1 (microtubule-binding protein BIM1): involved in, IMP PMID:10352017
- CIN8 (kinesin motor protein CIN8): involved in, IMP PMID:19041752
- KIP1 (Kip1p): involved in, IMP PMID:19041752
- KIP3 (tubulin-dependent ATPase KIP3): involved in, IBA

Further genes annotated to more specific terms (1):
- STU1 (Stu1p)

GO term: microtubule depolymerization
The removal of tubulin heterodimers from one or both ends of a microtubule.
Identifier: GO:0007019
Synonyms: microtubule disassembly; microtubule shortening
Parent terms: is a microtubule polymerization or depolymerization; is a protein depolymerization; is a supramolecular fiber organization
Child terms with annotated genes: astral microtubule depolymerization (1); plus-end specific microtubule depolymerization (1)
